# Stem cell, Hair follicle

Organism: Homo sapiens
Source: CellMarker 2.0
Tissue: Hair follicle
Condition: normal

Marker genes (8):
- CD200 (CD200 molecule): experiment (PMID 25699980)
- KRT15 (keratin 15): reported as K15; experiment (PMID 35304249)
- LRIG1 (leucine rich repeats and immunoglobulin like domains 1): experiment (PMID 26914519)
- Cytokeratin-19: experiment (PMID 25699980)
- Cytokeratin-15: experiment (PMID 25699980, 26914519)
- LGR5 (leucine rich repeat containing G protein-coupled receptor 5): experiment (PMID 26914519)
- CTNNB1 (catenin beta 1): experiment (PMID 26914519)
- SOX9 (SRY-box transcription factor 9): experiment (PMID 26914519)

Cell Ontology: CL:0000034
Papers: Merkel cell carcinoma with glandular differentiation admixed with sweat gland carcinoma and spindle cell carcinoma: histogenesis of merkel cell carcinoma from hair follicle stem cells. The American Journal of dermatopathology 2015 (PMID 25699980) | Expression of epidermal stem cell markers in skin and adnexal malignancies. The British journal of dermatology 2016 (PMID 26914519) | Interrogation of RDEB Epidermal Allografts after BMT Reveals Coexpression of Collagen VII and Keratin 16 with Proinflammatory Immune Cells and Fibroblasts. The Journal of investigative dermatology 2022 (PMID 35304249)
